Organism: Saccharomyces cerevisiae S288C
Source: Gene Ontology annotations
Aspect: molecular function
Evidence codes: IBA biological aspect of ancestor; IDA direct assay; IEA electronic annotation; IMP mutant phenotype

Genes annotated directly (2):
- AGC1 (citrin): enables, IDA PMID:14622413; IBA; IEA
- AVT6 (aspartate/glutamate transporter): enables, IMP PMID:11274162; IBA

Genes annotated directly: enables, IBA (4):
AVT5, ODC2, AVT7, ODC1

GO term: L-glutamate transmembrane transporter activity
Enables the transfer of L-glutamate from one side of a membrane to the other. L-glutamate is the anion of 2-aminopentanedioic acid.
Identifier: GO:0005313
Parent terms: is a dicarboxylic acid transmembrane transporter activity; is a acidic amino acid transmembrane transporter activity; is a L-amino acid transmembrane transporter activity
